# TXK (TXK tyrosine kinase)

Organism: Homo sapiens
Source: KEA3, prePPI library
Content: binding partners predicted by PrePPI

Interacting proteins (243):
GAB2, IKBKE, GSK3B, KDM6B, EPHA5, NCK2, STYK1, KALRN, CTTN, DBNL, PTK7, BMP2K, CDK2, ALK, CUL3, INSRR, SASH3, ITSN2, ARHGEF6, CMA1, CDK8, JAK2, BTK, CTNNB1, SOCS1,
RYK, BMPR1B, STK3, PRKCH, MAP3K1, VAV3, POMK, DOCK2, YWHAZ, STAT1, ANKK1, EPHA2, IRAK3, PLCG2, EGFR, PSMD4, TXK, EPHA8, TEC, FES, CYLD, PRKAA1, TRAT1, SH2B2, ABL1,
CRKL, TIE1, GRB10, FGFR3, MET, MAP3K5, PRKCQ, RBL2, BRAF, SLA, MAP4K2, CD8A, EPHA4, PTPN11, RPS6KB1, IKBKB, FGFR1, UBASH3A, TAB2, STAT3, MERTK, CAMK4, PTK2B, GRK2, CSK,
PAK1, RASA1, APC, LAX1, GRAP, STK26, ARRB2, TEK, CDK5, UBC, SUMO1, TTN, FGFR2, PRKCB, YES1, EPHA10, TRIM28, EPHB1, KDR, ACVR1, RB1, MAP3K3, IRAK4, CCR5, ERBB2,
DDR2, CSNK1A1, MATK, GRB14, MAPK8IP2, NTRK2, ABL2, BMX, BMPR2, EPHA6, PKDCC, CSNK2A1, GRB2, MOS, AXL, NELFCD, PIK3R1, YWHAQ, BLK, PIAS1, ZAP70, FER, FNBP1, GRAP2, TGFBR1,
ILK, TYRO3, FYN, FLT1, EPHB6, LRRK2, CD3E, VAV2, FGFR4, DAPP1, RET, SH2D2A, RAF1, ROS1, LCK, PTK2, MYC, STK25, IRAK1, TRAF3IP3, GAB3, NCK1, TRIB3, RIPK1, FRK,
EP300, ABI1, MAP4K1, HDAC1, SQSTM1, CLNK, YWHAE, SOS1, SYK, LYN, ROR1, AKT1, MAPK8IP1, CTLA4, SLA2, ABI3, CDK4, ADRB2, LCP2, ITK, EPHB2, PRKACB, JAK1, UBD, FGR,
PTK6, MAP3K10, CDK9, SAMSN1, RBL1, TYK2, BRCA1, MAPK8, SRC, UBASH3B, ITSN1, ARAF, MAP3K20, NCOR1, TNK1, FYB1, MINK1, SORBS3, ERBB4, MAPKAPK2, SHC1, CRK, TNIK, HCK, EPHB3,
TNK2, STK4, FN1, ERBB3, GRK5, HCLS1, BCL2, MAPK1, EPHA3, FLT4, GUCY2D, MAP4K3, ABI2, FASLG, MUSK, ATM, SKAP1, NTRK1, APP, HSPA5, RPS6KA3, NTRK3, MAP3K11, CDK6, KIT,
MAP3K7, PLCG1, ARHGAP4, CSNK1E, RIPK2, SRMS, CD6, PAK4, VAV1, SMAD3, STK17B, SH3YL1, BTRC, ITGA4, LIMK1, YTHDC1, JAK3, STAT5A
